transporter complex
Homo sapiens, Gene Ontology annotations

A protein complex facilitating transport of molecules (proteins, small molecules, nucleic acids) into, out of or within a cell, or between cells.

Identifier: GO:1990351
Parent terms: is a protein-containing complex
Child terms with annotated genes: transmembrane transporter complex (459); glucose transporter complex (1); peroxisomal importomer complex (2); phospholipid-translocating ATPase complex (14); intermembrane lipid transporter complex (5)
Aspect: cellular component
Further genes annotated only to more specific terms: 479
Evidence codes: IEA electronic annotation; IPI physical interaction

Genes annotated directly (4):
- ERGIC2 (ERGIC and golgi 2): part of, IPI PMID:31142615
- ERGIC3 (ERGIC and golgi 3): part of, IPI PMID:31142615
- CHP1 (calcineurin like EF-hand protein 1): part of, IEA
- SLC9A1 (solute carrier family 9 member A1): part of, IEA
